Organism: Homo sapiens
Source: GeneSigDB
Tissue: Stem Cell
Study organism: Human
Platform: affy_U133A
Source paper: PMID 20145155, TableS21

Genes (23):
ARC ASCL1 BCAN COL1A2 CSPG5 CYP1B1 DLL3 ELAVL4 GRIA2 KCNQ2 LOX LRRK1 MARK1 MIR9-1HG PDLIM4 PERP PHLDA2 PLAUR SEZ6L SLCO3A1 SOX11 SYT17 TGFBI

Signature: StemCell_Lottaz10_24genes
Supplementary Table 2: Signature genes; identified by allowing a group assignment of new CSC lines and using shrunken centroid classification to identify 29 transcripts encoding 24-signature genes  which discriminate between type I and type IIGBM CSC lines
